Disease: congenital nongoitrous hypothyroidism 5
Species: Homo sapiens
Database: Alliance of Genome Resources disease annotations
Description: A congenital hypothyroidism that has material basis in heterozygous mutation in the NKX2-5 gene on chromosome 5q35.
Identifier: DOID:0070125
Synonyms: CHNG5
Parent terms: is a autosomal dominant disease; is a Congenital Nongoitrous Hypothyroidism
Evidence codes: IAGP association of genotype and phenotype

Associated genes (1):
- NKX2-5 (NK2 homeobox 5): implicated, IAGP
